alpha-1,3-mannosyltransferase activity
Aspergillus nidulans FGSC A4, Gene Ontology annotations

Catalysis of the transfer of a mannose residue to an oligosaccharide, forming an alpha-(1->3) linkage.

Identifier: GO:0000033
Parent terms: is a mannosyltransferase activity
Child terms with annotated genes: GDP-Man:Man(1)GlcNAc(2)-PP-Dol alpha-1,3-mannosyltransferase activity (1); dol-P-Man:Man(5)GlcNAc(2)-PP-Dol alpha-1,3-mannosyltransferase activity (1)
Aspect: molecular function
Evidence codes: IBA biological aspect of ancestor

Genes annotated directly (1):
- ANIA_06874 (GDP-Man:Man(1)GlcNAc(2)-PP-dolichol alpha-1,3-mannosyltransferase): enables, IBA

Further genes annotated to more specific terms (1):
alg3
